# nup214

Organism: Homo sapiens
Source: Harmonizome dataset GeneRIF Biological Term Annotations
Set type: biological term
Association: gene-biological term associations from literature-supported statements describing functions of genes
Measurement: association by literature curation

nucleoporin 214kDa. The nuclear pore complex is a massive structure that extends across the nuclear envelope, forming a gateway that regulates the flow of macromolecules between the nucleus and the cytoplasm. Nucleoporins are the main components of the nuclear pore complex in eukaryotic cells. This gene is a member of the FG-repeat-containing nucleoporins. The protein encoded by this gene is localized to the cytoplasmic face of the nuclear pore complex where it is required for proper cell cycle progression and nucleocytoplasmic transport. The 3' portion of this gene forms a fusion gene with the DEK gene on chromosome 6 in a t(6,9) translocation associated with acute myeloid leukemia and myelodysplastic syndrome. [provided by RefSeq, Jul 2008] (NCBI Entrez Gene Database, 8021)

Genes (5):
- ZFP36 (ZFP36 zinc finger CCCH-type)
- NUP62 (nucleoporin 62)
- DDX19B (DEAD-box helicase 19B)
- NUP214 (nucleoporin 214)
- XPO1 (exportin 1)
